Organism: Mus musculus
Source: MouseCyc, ConsensusPathDB

Genes (2):
- Fdft1 (farnesyl diphosphate farnesyl transferase 1)
- Sqle (squalene epoxidase)

Pathway: epoxysqualene biosynthesis
